Organism: Saccharomyces cerevisiae S288C
Source: Gene Ontology annotations
Aspect: cellular component
Evidence codes: IBA biological aspect of ancestor; IDA direct assay; IPI physical interaction

Genes annotated directly (3):
- TEC1 (Tec1p): part of, IDA PMID:16782869; IPI PMID:16782869
- DIG1 (Dig1p): part of, IDA PMID:16782869; IPI PMID:16782869
- STE12 (homeodomain family transcription factor STE12): part of, IDA PMID:16782869; IPI PMID:16782869; IBA

GO term: Tec1p-Ste12p-Dig1p complex
A multiprotein complex that is involved in the transcriptional regulation of primarily filamentation genes, but also mating genes, in the yeast S. cerevisiae.
Identifier: GO:1990527
Parent terms: is a protein-containing complex
